Organism: Rattus norvegicus
Source: Alliance of Genome Resources disease annotations
Evidence codes: IEA electronic annotation

Associated genes (1):
- Smchd1 (structural maintenance of chromosomes flexible hinge domain containing 1): implicated via orthology, IEA based on SMCHD1 (Hsa)

Disease: facioscapulohumeral muscular dystrophy 2
A facioscapulohumeral muscular dystrophy that has material basis in digenic inheritance of a heterozygous mutation in the SMCHDI gene on 18p11.32 and a haplotype on chromosome 4 that is permissive for DUX4 expression.
Identifier: DOID:0111193
Synonyms: facioscapulohumeral muscular dystrophy 1B; facioscapulohumeral muscular dystrophy 2, digenic; facioscapulohumeral muscular dystrophy, type 1B; facioscapulohumeral muscular dystrophy, type 2; FSHD1B; FSHD2
Parent terms: is a digenic disease; is a facioscapulohumeral muscular dystrophy
